L-glutamine catabolic process
Candida tropicalis MYA-3404, Gene Ontology annotations

The chemical reactions and pathways resulting in the breakdown of L-glutamine.

Identifier: GO:0006543
Synonyms: glutamine breakdown; glutamine catabolism; glutamine degradation
Parent terms: is a L-glutamine metabolic process; is a amino acid catabolic process; is a proteinogenic amino acid catabolic process
Aspect: biological process
Evidence codes: IEA electronic annotation

Genes annotated directly (1):
- CPA1 (carbamoyl-phosphate synthase (glutamine-hydrolyzing)): acts upstream of or within, IEA
